isolated thyroid-stimulating hormone deficiency
Homo sapiens, GenCC gene-disease validity submissions

Identifier: MONDO:0010139

Genes (1):
- TSHB (thyroid stimulating hormone subunit beta): strong (autosomal recessive, Labcorp Genetics (formerly Invitae)) PMID:1971148 PMID:2792087; supportive (autosomal recessive, Orphanet) PMID:12930599 PMID:20537182; definitive (autosomal recessive, G2P) PMID:2792087; strong (autosomal recessive, PanelApp Australia) PMID:1971148 PMID:2792087
